Gene list: Other Cataract
Species: Homo sapiens
Database: Harmonizome dataset DisGeNET Gene-Disease Associations
Link: https://www.disgenet.org/browser/0/1/0/C0029531
Set type: disease
Association: gene-disease associations curated from genetic association studies
Measurement: genetic association by data aggregation from genome-wide association and other genetic association studies

Genes (32):
CRYAA, ADAM10, NR3C1, FDFT1, GJA8, SLC9A1, AKR1B1, CTH, GPX1, GJA3, SLC2A3, GCLC, CASP3, LIM2, GSR, BRCA2, SORD, G6PD, IL18, PAX6, DNASE2B, MAP2K1, CASP9, CRYAB, CAT,
CRYGA, XDH, CCK, CRYGD, CCL11, CRYBA4, ANXA1
